17675577-Table2
Homo sapiens, Harmonizome dataset GeneSigDB Published Gene Signatures

Study: PMID:17675577
Link: http://genesigdb.org/genesigdb/signaturedetail.jsp?signatureId=17675577-Table2
Set type: PubMedID
Association: gene-PubMedID associations by PubMedID of publication reporting gene signature
Measurement: association by data aggregation

Genes (23):
TFRC PTPN3 MMP7 RRAD HSPH1 IGFBP7 SPP1 CLU G0S2 HSP90AA1 HSPA8 SERPINE1 DCBLD2 ANGPTL4 COBLL1 STAT1 TFPI2 CRYM SLC4A4 SERPINA1 ASAH1 CCL20 TXNIP
